Relations of Homo sapiens JMJD6 in curated interaction databases, through Pathway Commons

JMJD6 interacts with ACTR3 (BioGRID) [PMID 33684176]; ADCY9 (BioGRID) [PMID 33961781]; AEBP2 (IntAct/BioGRID) [PMID 23455924]; AHCYL1 (BioGRID) [PMID 35831314]; AKAP17A (IntAct/BioGRID) [PMID 28514442, 33961781]; ALDH1A1 (BioGRID) [PMID 33961781]; ANKEF1 (IntAct/BioGRID) [PMID 23455924]; AP3B1 (BioGRID) [PMID 26344197]; APEH (BioGRID) [PMID 22863883]; ARGLU1 (IntAct/BioGRID) [PMID 28514442, 30698747, 33961781]; ARL6IP4 (IntAct/BioGRID) [PMID 26186194, 28514442, 33961781]; ARPC3 (BioGRID) [PMID 33684176]; ATG16L1 (BioGRID) [PMID 29634390]; BOP1 (BioGRID) [PMID 33684176]; BRD2 (BioGRID) [PMID 30554943, 31753913]; BRD4 (IntAct/DIP/BioGRID) [PMID 21555454, 23455924, 24360279, 27291650, 28514442, 29176719 and 5 more]; BRD9 (BioGRID) [PMID 30554943]; BUD13 (BioGRID) [PMID 33961781]; C1orf35 (IntAct/BioGRID) [PMID 24981860, 33961781]; CAAP1 (IntAct/BioGRID) [PMID 28514442, 33961781]; CACTIN (IntAct/BioGRID) [PMID 28514442, 33961781]; CAND1 (BioGRID) [PMID 22863883]; CANX (BioGRID) [PMID 33684176]; CARM1 (IntAct) [PMID 24498420]; CARS1 (BioGRID) [PMID 22863883].
JMJD6 interacts with CCNL1 (IntAct/BioGRID) [PMID 23455924, 28514442, 33961781]; CCNL2 (IntAct/BioGRID) [PMID 21555454, 28514442, 33961781]; CCNT1 (IntAct) [PMID 24360279]; CCNT2 (IntAct) [PMID 24360279]; CDC16 (BioGRID) [PMID 35831314]; CDCA2 (IntAct/BioGRID) [PMID 21555454, 28514442, 33961781]; CDK11B (IntAct/BioGRID) [PMID 28514442, 33961781]; CDK9 (IntAct) [PMID 24360279]; CDKL1 (BioGRID) [PMID 33961781]; CENPL (IntAct/BioGRID) [PMID 23455924]; CHERP (IntAct/BioGRID) [PMID 28514442, 33961781]; CLK3 (IntAct/BioGRID) [PMID 28514442, 32707033, 33961781]; CLK4 (IntAct/BioGRID) [PMID 21555454, 28514442, 33961781]; CLUAP1 (BioGRID) [PMID 29615496]; COQ5 (BioGRID) [PMID 33684176]; CPSF4 (IntAct/BioGRID) [PMID 28514442, 33961781]; CPSF6 (IntAct/DIP/BioGRID) [PMID 24667498, 28514442, 33961781, 35271311]; CPSF7 (IntAct/BioGRID) [PMID 28514442, 33961781]; CRMP1 (BioGRID) [PMID 22863883]; CSNK2A1 (IntAct/BioGRID) [PMID 32707033]; CT45A5 (BioGRID) [PMID 33961781]; CXCL14 (BioGRID) [PMID 30204129]; DDX17 (IntAct) [PMID 24498420]; DDX3X (IntAct) [PMID 24498420]; DDX41 (IntAct/BioGRID) [PMID 24981860].
JMJD6 interacts with DDX46 (IntAct/BioGRID) [PMID 28514442, 33961781]; DDX5 (IntAct) [PMID 24498420]; DHX38 (IntAct/BioGRID) [PMID 28514442, 33961781]; DHX40 (IntAct/BioGRID) [PMID 28514442, 33961781, 34079125]; DHX8 (IntAct/BioGRID) [PMID 26186194, 28514442, 33961781]; DIDO1 (IntAct/BioGRID) [PMID 28514442]; DIP2A (IntAct/BioGRID) [PMID 23455924]; DKC1 (IntAct/BioGRID) [PMID 28514442]; DNAJA1 (BioGRID) [PMID 33684176]; DNM1L (BioGRID) [PMID 22863883]; DOCK1 (BIND) [PMID 14645848]; EEF1E1 (IntAct/BioGRID) [PMID 24981860]; EFTUD2 (BioGRID) [PMID 28515276]; ELMO1 (BIND) [PMID 14645848]; EPB41L2 (BioGRID) [PMID 33961781]; ESR1 (IntAct) [PMID 24498420]; EWSR1 (IntAct) [PMID 24498420]; FAM133A (BioGRID) [PMID 33961781]; FAM9A (IntAct/BioGRID) [PMID 23455924, 26186194, 33961781]; FGD5 (IntAct/BioGRID) [PMID 23455924]; FLOT1 (BioGRID) [PMID 33684176]; FRMD6 (IntAct/BioGRID) [PMID 25416956]; FUS (IntAct) [PMID 24498420]; G3BP1 (IntAct) [PMID 24498420]; GATD3 (IntAct/BioGRID) [PMID 24981860].
JMJD6 interacts with GNA14 (IntAct/BioGRID) [PMID 23455924]; GTF2F1 (IntAct/BioGRID) [PMID 28514442, 33961781]; H1-3 (IntAct/BioGRID) [PMID 24981860]; H2BC11 (IntAct/BioGRID) [PMID 23455924]; H3C1 (BioGRID) [PMID 29373688]; H3C10 (BioGRID) [PMID 29373688]; H3C11 (BioGRID) [PMID 29373688]; H3C12 (BioGRID) [PMID 29373688]; H3C2 (BioGRID) [PMID 29373688]; H3C3 (BioGRID) [PMID 29373688]; H3C4 (BioGRID) [PMID 29373688]; H3C6 (BioGRID) [PMID 29373688]; H3C7 (BioGRID) [PMID 29373688]; H3C8 (BioGRID) [PMID 29373688]; H4C1 (BioGRID) [PMID 22863883, 29373688]; H4C11 (BioGRID) [PMID 22863883, 29373688]; H4C12 (BioGRID) [PMID 22863883, 29373688]; H4C13 (BioGRID) [PMID 22863883, 29373688]; H4C14 (BioGRID) [PMID 22863883, 29373688]; H4C15 (BioGRID) [PMID 22863883, 29373688]; H4C16 (BioGRID) [PMID 22863883, 29373688]; H4C2 (BioGRID) [PMID 22863883, 29373688]; H4C3 (BioGRID) [PMID 22863883, 29373688]; H4C4 (BioGRID) [PMID 22863883, 29373688]; H4C5 (BioGRID) [PMID 22863883, 29373688].
JMJD6 interacts with H4C6 (BioGRID) [PMID 22863883, 29373688]; H4C8 (BioGRID) [PMID 22863883, 29373688]; H4C9 (BioGRID) [PMID 22863883, 29373688]; HBS1L (IntAct/BioGRID) [PMID 28514442, 33961781]; HINT1 (IntAct/BioGRID) [PMID 24981860]; HMGA1 (BioGRID) [PMID 33684176]; HMGCS1 (BioGRID) [PMID 33684176]; HMGXB4 (IntAct/BioGRID) [PMID 23455924]; HNRNPA2B1 (IntAct/DIP) [PMID 24667498]; HNRNPK (IntAct) [PMID 24498420]; HNRNPL (IntAct) [PMID 24498420]; HNRNPUL1 (IntAct) [PMID 24498420]; HSPA4 (BioGRID) [PMID 22863883]; HSPH1 (BioGRID) [PMID 33684176]; INTS13 (BioGRID) [PMID 22863883]; IRF3 (BioGRID) [PMID 33684176]; KARS1 (BioGRID) [PMID 22863883]; LARP7 (IntAct/BioGRID) [PMID 23455924]; LIAT1 (IntAct/BioGRID) [PMID 23455924]; LUC7L (IntAct/BioGRID) [PMID 21555454, 26186194, 28514442, 33961781]; LUC7L2 (IntAct/DIP/BioGRID) [PMID 21555454, 24667498, 26186194, 28514442, 33961781]; LUC7L3 (IntAct/BioGRID) [PMID 28514442, 33961781]; MED11 (BioGRID) [PMID 35271311]; MED14 (BioGRID) [PMID 35271311]; MED19 (BioGRID) [PMID 35271311].
JMJD6 interacts with MED31 (BioGRID) [PMID 35271311]; MED9 (BioGRID) [PMID 35271311]; MFAP1 (BioGRID) [PMID 21555454]; MOV10 (BioGRID) [PMID 22658674]; MVP (BioGRID) [PMID 35831314]; NAA50 (IntAct/BioGRID) [PMID 25416956, 32296183]; NAF1 (IntAct/BioGRID) [PMID 26496610, 33961781]; NCAM2 (BioGRID) [PMID 33684176]; NCL (IntAct) [PMID 24498420]; NDUFA5 (IntAct/BioGRID) [PMID 24981860]; NFIX (IntAct/BioGRID) [PMID 23455924]; NFKBIL1 (IntAct/BioGRID) [PMID 28514442, 33961781]; NHP2 (IntAct/BioGRID) [PMID 23455924]; NIPSNAP2 (IntAct/BioGRID) [PMID 24981860]; NKAP (IntAct/BioGRID) [PMID 24981860, 28514442, 33961781]; NKAPD1 (IntAct/BioGRID) [PMID 28514442, 33961781]; NONO (IntAct) [PMID 24498420]; NR2C2 (BioGRID) [PMID 30463901]; NSRP1 (IntAct/BioGRID) [PMID 21555454, 28514442, 33961781]; NUDT21 (IntAct/BioGRID) [PMID 28514442, 33961781]; NXF1 (BioGRID) [PMID 22658674]; OGT (BioGRID) [PMID 32994395]; PABPC1 (IntAct) [PMID 24498420]; PABPC4 (IntAct) [PMID 24498420]; PAWR (BioGRID) [PMID 22863883].
JMJD6 interacts with PAXBP1 (IntAct/BioGRID) [PMID 28514442, 33961781]; PCNA (IntAct) [PMID 26030842]; PHRF1 (IntAct/BioGRID) [PMID 21555454, 28514442, 33961781]; PIK3R1 (IntAct) [PMID 24498420]; PIP4K2A (IntAct/BioGRID) [PMID 28514442, 33961781]; PLEKHA2 (BioGRID) [PMID 33961781]; PPIG (IntAct/BioGRID) [PMID 28514442, 33961781]; PPIL4 (IntAct/BioGRID) [PMID 28514442, 33961781]; PPM1G (BioGRID) [PMID 22863883]; PPP2R5C (BioGRID) [PMID 22863883]; PRKN (BioGRID) [PMID 35256949, 35509820]; PRPF38A (IntAct/BioGRID) [PMID 21555454, 23455924, 28514442, 33961781]; PRPF38B (IntAct/BioGRID) [PMID 28514442, 33961781]; PRPF40A (IntAct/BioGRID) [PMID 21555454, 26186194, 28514442, 33961781]; PSMC1 (IntAct/BioGRID) [PMID 23455924]; PSPC1 (IntAct) [PMID 24498420]; PUF60 (IntAct/BioGRID) [PMID 24498420, 28514442, 33961781]; RABL6 (IntAct/BioGRID) [PMID 28514442]; RANBP6 (BioGRID) [PMID 22863883]; RBM14 (IntAct) [PMID 24498420]; RBM23 (IntAct/BioGRID) [PMID 21555454, 28514442, 33961781]; RBM25 (IntAct/BioGRID) [PMID 21555454, 28514442, 33961781]; RBM26 (IntAct/BioGRID) [PMID 28514442, 33961781]; RBM27 (IntAct/BioGRID) [PMID 28514442]; RBM39 (IntAct/BioGRID) [PMID 24498420, 28302793, 28514442, 33961781].
JMJD6 interacts with RBMX2 (IntAct/BioGRID) [PMID 28514442, 33961781]; RBPJ (BioGRID) [PMID 36129980]; RNF138 (IntAct/BioGRID) [PMID 28514442, 33961781]; RNF5 (BioGRID) [PMID 33684176]; RNPC3 (IntAct/BioGRID) [PMID 28514442, 33961781]; RO60 (BioGRID) [PMID 22863883]; RP9 (BioGRID) [PMID 33961781]; RPA3 (IntAct/BioGRID) [PMID 24981860]; RPLP1 (BioGRID) [PMID 33684176]; RPS7 (IntAct/BioGRID) [PMID 28514442]; RSPO2 (IntAct/BioGRID) [PMID 23455924]; RSRC1 (IntAct/BioGRID) [PMID 21555454, 23455924, 26186194, 28514442, 33961781]; RSRC2 (IntAct/BioGRID) [PMID 21555454, 28514442, 33961781]; SCAF1 (IntAct/BioGRID) [PMID 28514442, 33961781]; SCAF11 (IntAct/BioGRID) [PMID 28514442, 33961781]; SCAF4 (IntAct/BioGRID) [PMID 28514442, 33961781]; SCAF8 (IntAct/BioGRID) [PMID 28514442, 33961781]; SEC23B (IntAct) [PMID 24498420]; SEC24A (BioGRID) [PMID 22863883]; SEPTIN2 (IntAct/BioGRID) [PMID 24981860]; SETD2 (IntAct/BioGRID) [PMID 28514442]; SFPQ (IntAct) [PMID 24498420]; SFSWAP (IntAct/BioGRID) [PMID 21555454, 28514442, 33961781]; SHMT2 (BioGRID) [PMID 22658674, 22863883]; SLFN12 (IntAct/BioGRID) [PMID 23455924].
JMJD6 interacts with SLU7 (IntAct/BioGRID) [PMID 23455924]; SMARCD2 (IntAct) [PMID 24498420]; SNRNP35 (BioGRID) [PMID 33961781]; SNRNP70 (IntAct) [PMID 24498420]; SON (BioGRID) [PMID 33961781]; SRC (IntAct) [PMID 24498420]; SREK1 (IntAct/BioGRID) [PMID 26186194, 28514442, 33961781]; SRP9 (IntAct/BioGRID) [PMID 24981860]; SRSF11 (IntAct/BioGRID) [PMID 28514442, 33684176, 33961781]; SSRP1 (BioGRID) [PMID 26344197]; STAC3 (IntAct/BioGRID) [PMID 23455924]; STAT1 (BioGRID) [PMID 22863883]; SWAP70 (BioGRID) [PMID 22863883]; SYNCRIP (IntAct) [PMID 24498420]; SYT2 (BioGRID) [PMID 33961781]; TAF15 (IntAct) [PMID 24498420]; TAF1A (IntAct/BioGRID) [PMID 23455924]; TAF7 (IntAct/BioGRID) [PMID 28514442]; TFG (IntAct) [PMID 24498420]; TFIP11 (IntAct/BioGRID) [PMID 28514442, 33961781]; TMED9 (BioGRID) [PMID 33684176]; TMEM276 (BioGRID) [PMID 22863883]; TOP1 (BioGRID) [PMID 35271311]; TP53 (IntAct/DIP) [PMID 24667498]; TRA2B (BioGRID) [PMID 35831314].
JMJD6 interacts with TRIM67 (BioGRID) [PMID 36215168]; TULP3 (IntAct/BioGRID) [PMID 28514442, 33187986, 33961781]; U2AF1 (IntAct/BioGRID) [PMID 23455924, 28514442, 33961781]; U2AF2 (IntAct/BioGRID) [PMID 28514442, 33961781]; U2SURP (IntAct/BioGRID) [PMID 28514442, 33961781]; UAP1 (IntAct/BioGRID) [PMID 28514442, 33961781]; UBAP2L (IntAct/BioGRID) [PMID 24981860]; UBE2I (BioGRID) [PMID 22863883]; UCK1 (BioGRID) [PMID 31938050]; USP42 (IntAct/BioGRID) [PMID 28514442, 33961781]; VPS26A (BioGRID) [PMID 22863883]; VPS29 (BioGRID) [PMID 22863883]; WAS (BioGRID) [PMID 20574068]; WDR33 (IntAct/BioGRID) [PMID 28514442, 33961781]; WDR48 (IntAct/BioGRID) [PMID 28514442, 33961781]; WDR6 (BioGRID) [PMID 33684176]; XPO7 (BioGRID) [PMID 22863883]; ZC3H4 (IntAct/BioGRID) [PMID 28514442, 33961781]; ZCCHC10 (BioGRID) [PMID 33961781]; ZCCHC17 (IntAct/BioGRID) [PMID 23455924, 28514442, 33961781]; ZFTRAF1 (BioGRID) [PMID 22863883]; ZMYM1 (IntAct/BioGRID) [PMID 28514442, 33961781]; ZNF24 (IntAct/BioGRID) [PMID 28514442, 33961781]; ZNF451 (IntAct/BioGRID) [PMID 23455924]; ZRANB1 (BioGRID) [PMID 35944360].
JMJD6 interacts with ZRSR2 (IntAct/BioGRID) [PMID 26186194, 28514442, 33961781]; ZRSR2P1 (IntAct/BioGRID) [PMID 28514442].